Gene list: endodeoxyribonuclease activity (GO:0004520)
Species: Danio rerio
Database: FishEnrichr library GO Molecular Function 2018
Set type: genes annotated to a Gene Ontology molecular function

Genes (14):
- dmc1 (DNA meiotic recombinase 1)
- dna2 (DNA replication helicase/nuclease 2)
- ercc1 (ERCC excision repair 1, endonuclease non-catalytic subunit)
- ercc4 (ERCC excision repair 4, endonuclease catalytic subunit)
- ercc5 (ERCC excision repair 5, endonuclease)
- exo1 (exonuclease 1)
- fen1 (flap structure-specific endonuclease 1)
- mre11a (MRE11 homolog A, double strand break repair nuclease)
- rad50 (RAD50 homolog, double strand break repair protein)
- rad51 (RAD51 recombinase)
- rbbp8 (retinoblastoma binding protein 8)
- spo11 (SPO11 initiator of meiotic double stranded breaks)
- zgc:110269 (zgc:110269)
- zranb3 (zinc finger, RAN-binding domain containing 3)
